ZNF226 (zinc finger protein 226)
Homo sapiens, DoRothEA, low-confidence levels D and E

Confidence scale: A (highest, curated) to E (lowest, predicted from motifs or co-expression)

Confidence E, positive mode of regulation (304):
COQ6 DMAP1 GOLGA1 ZNF449 TTC17 MBTD1 ZNF75D RFXAP ZMYM6 MKS1 NUP43 PPP1R3E GATAD1 ZNF529 AGK ZNF26 LMF1 PAAF1 ZNF248 AMT NSMCE4A ZNF43 MAN1B1 FAM111A ATG14
C12orf76 ZNF432 METTL22 NRDE2 ERMARD CCDC122 NEIL1 RBM39 CRYZL1 BBS4 FAM47E NDUFA10 DUS4L ANKMY1 ANGEL2 ZSCAN18 LEKR1 EXOC1 FANCL CDNF ZNF84 DHRS12 TRMT11 IDNK ZNF512
ZNF846 LUC7L ZNF75A ZNF345 RBM45 BBS2 DOP1A ZNF594 SLC35H1 SEPSECS GPALPP1 SPATA7 VN1R1 KCNH8 COMMD3 LUC7L3 VPS39 COA5 SS18 ZNF225 ZNF383 ZKSCAN3 ZNF83 COPS7B LRRC27
C2orf92 ZNF441 ABHD18 PLAG1 ACP6 ZNF140 CMTR1 PPIL3 TTC14 ZBED11 POLM DHX58 ZNF549 AGBL2 ZNF169 RPAIN ZNF790 ZNF268 ZNF572 NHLRC3 KHDC4 EPM2AIP1 ZNF334 LRIG2 ZNF227
AKAP8L ZNF491 UPF3A ZNF133 ZNF418 ZNF251 ZNF500 ZNF540 CHMP4A METTL3 PPOX TMEM42 CFAP43 LTO1 TUBGCP2 FPGT-TNNI3K ZNF700 EXOSC8 METTL17 CDC16 ALG13 EEF1AKMT2 FAHD2A RNF170 CEP95
ANKZF1 TTC12 CHIC1 AHSA2P ENOSF1 PIGG ICMT ZNF763 IQCC ZNF33A BDH2 ZNF76 ZNF717 DCAF8 TDRD3 ZNF182 IFT20 FYRD1 RWDD3 ZNF506 ZNF18 ANKAR IFT25 TARBP1 GEMIN8
FAM227B ZNF546 RBIS ZNF789 ANKRD36 TRMT10B ZNF519 FAM185A MORN1 PPWD1 OSGEP C2orf68 RBM5 MFSD8 ZDHHC6 EXD3 C8orf44 CLK4 PI4KB NDUFAF6 XPA RCOR3 PAN3 VEZT SETD4
DNAH1 ARMCX4 SCRN2 DYNC2LI1 ARMCX5 SPAG8 HEXA LUC7L2 ACCS HPS4 GPATCH1 PARP6 ZNF518A ING4 ZNF554 C11orf71 FRA10AC1 PRPF3 PMF1 ZNF559 ARGLU1 LAS1L ZNF875 FAM76B ENDOV
ZNF266 TAF11 THOC1 NICN1 PJVK MTF2 PIGL ZMAT1 ZNF776 KANSL3 ZNF528 MTHFSD DDX17 HEMK2 MON2 ZRANB2 RBM25 UBA7 FBXL9P ZNF302 ERCC5 PSME3IP1 TIGD1 ELAC1 ANKRA2
THAP6 CCDC191 CEP44 MTR ANAPC2 LPXN CCDC183 SLC25A14 GTF2IRD2B INTU ZNF234 ZNF606 TIA1 LETMD1 ZNF782 NBPF11 ZNF461 WBP1 POLL NPHP3 GSAP WBP2NL ZBED5 C15orf40 SLC25A27
CENPC ZNF10 SRSF5 ZNF160 ZNF419 STX18 USP40 TMEM128 BAG3 FKTN ZNF211 CIRBP SENP6 EFHC1 ANAPC4 TMEM80 ERCC3 ZNF839 DCAF16 TTC34 ING5 REPS1 ORMDL1 TRIM52 NEK3
PPIE ZNF397 GTF2IRD2 ZNF585B KLHDC1 EIF2D MTERF4 RABL2A KLHDC9 CARF PARP2 SPG7 IFT27 ZNF662 GON4L ZNF274 TTC31 GOLGA8B COA1 ZNF7 SETDB1 N4BP2L2 ZC3H6 CEP57 TCTN1
ZNF224 ZNF841 GLMN ZNF439
